Organism: Homo sapiens
Source: Harmonizome dataset CTD Gene-Disease Associations
Set type: disease
Association: gene-disease associations by manual literature curation
Measurement: association by literature curation

Genes (604):
GABRG2, HCRTR1, MIR137, FOS, JUND, AGO2, MAPK3, MAPK1, FOSB, SLC6A3, SLC6A4, ICE2, CRHR2, CRHR1, EGR1, TYK2, CCKBR, APOL2, MIR136, SNCA, COMT, PDYN, CHRM5, FDFT1, ILK,
MIR337, MIR154, HOMER1, HOMER2, ESR2, DRD2, DRD3, CAMK2B, MECP2, MIR186, MIR488, GRIN1, OPRK1, CES1, CES2, HDAC4, HDAC5, COL21A1, POMC, KLHL5, CAMK2A, MIR544A, DRD1, MIR212, NR3C1,
CAMK4, HTR1A, HTR2A, MANEA, MIR376C, SIGMAR1, NGF, MIR384, MIR380, NTRK2, HCRT, ARC, CARTPT, CNR1, MIR500A, GABBR1, GABRA2, NPS, GRIA2, NPY, FGF2, BCHE, EHMT2, CCSER1, GDNF,
TENM3, NPY2R, GAD1, GCC1, CRH, OPRM1, CALM2, CALM1, MIR324, RPS6KA5, CREB1, BDNF, MIR369, MIR301B, GAD2, SLC1A2, GRM5, GRIA1, SCARB1, MIR181A1, SYT13, MIR130A, GHRL, CRHBP, MIR148B,
DNAH8, ATP9B, LRRC7, TACR3, MIR138-1, GPHN, GPSM1, PRL, MIR665, HTR1B, TH, PENK, CASP3, HTR2C, CYP3A4, TNF, JUN, ABCB1, CAT, MAPK8, BCL2, JUNB, GSK3B, RELA, PPP1R1B,
AKT1, SLC22A2, BAX, TAC1, NOS2, GFAP, KCNH2, NTS, AGT, CTNNB1, IL1B, INS, MAPK14, GABRA1, SOD2, IL6, CYP1A1, EGFR, CYP2E1, VEGFA, HSPA5, REN, NFKB1, CYP2D6, MAOB,
MAOA, EDN1, SOD1, PRKCD, MMP13, OPRD1, ELK1, FAS, DRD4, MMP9, SLC18A2, HMGCS1, CCND1, CYP1A2, CXCL8, GRIN2A, CALCA, IFNG, GAP43, SREBF1, COL1A1, GRIN2B, MAP2K1, PPARGC1A, DBH,
DUSP1, BCL2L1, ABCG2, CYCS, NOS1, EGR2, IGF1, TGFB1, LHB, NPPA, SLC6A2, EIF2AK3, RGS2, MYC, KCNJ3, KCNJ6, RGS4, MYH7, IL10, FASN, NR1I2, GABRB2, GAL, BAD, NR4A1,
CCL2, PLCB1, DDIT3, PTGS2, ADORA2A, VCAM1, ADRA2A, IL1A, CASP7, COL3A1, HMOX1, PPARG, CYP1B1, GRIK2, EIF4EBP1, MMP2, NFKBIA, PRKCE, PRKCB, ERN1, APP, PTK2, XBP1, PLAT, GNAI2,
SCD, CASP8, TP53, EFNA5, AVP, ABCC2, MTOR, ADORA1, PARP1, IL2, BID, PRKCZ, CYP2C9, SLC1A1, CCK, FOXO1, ADIPOQ, CDKN1B, CASP9, GRM1, HIF1A, SGK1, ADCY5, PER2, CHRM1,
CXCL1, LPL, PPARA, STAT3, MBP, NR3C2, GRM2, RAC1, ADRB2, DUSP6, XDH, ACTA2, NOS3, MAPK9, LDLR, CYP3A5, GNAI1, PRKCA, TNFRSF1A, ICAM1, CDKN1A, SPARC, CTSD, HMGCR, ITGA2,
STAR, GABRB3, GABRD, PLP1, ABCC5, NFE2L2, LEP, AHR, FOSL2, ABAT, NCF1, PKM, TIMP1, CYP2C19, EIF2S1, ITGB1, ROCK2, GABBR2, HSD11B2, GJA1, LRRN1, OXT, SLC2A3, SLC22A3, CASP4,
CASP12, CAV1, PER1, CAMK2D, ADCY7, SERPINE1, CCND3, FOSL1, FSHB, EFNA1, HSP90AA1, EDNRB, NEFH, CKB, AR, GSTP1, MAP2, GSK3A, CDH1, SLC22A4, TAAR1, TGFBR2, ATF2, RB1, IL18,
ATP2A2, RUNX2, TNFSF11, NUPR1, ITPR1, F3, GRM3, CYP17A1, BBC3, CTSB, CHRM4, ADRB1, ARNT, CCL3, ATF4, EEF1A1, PRLR, EGR3, HTR2B, FABP1, MAP2K2, NR4A2, GH1, ALDH1A1, SYP,
ODC1, CFLAR, FABP3, TIMP2, CYP19A1, IRS1, ADRA2C, CHRNB2, IGF2, ITGAM, ADRA1B, ABCB11, GABRA4, SERPINI1, AIFM1, IGFBP5, CHAT, CCN2, S100A9, G6PC1, ELOVL2, GABRA6, HSF1, CREBBP, ADORA2B,
NEFM, BAK1, CYP11A1, PTEN, HDAC1, SOCS3, CCNE1, POSTN, ABCC1, PCK1, PTGS1, VIM, SCG2, UBTF, CHRNA4, CCL5, ENO1, FASLG, RAF1, GCLC, IL12A, E2F1, TRPV1, TFRC, KDR,
NPTX2, ADRA1A, EPO, ALDOC, SERPINE2, HGF, SLC22A1, EZR, CYBB, GPT, CHRNA5, ACACA, PMAIP1, SRC, NPPB, AGTR2, BCL2L11, IL12B, SLC16A1, DDIT4, TAGLN, FN1, ACE, UCP2, NCF2,
GNAS, PAK1, UCHL1, AKR1C3, STXBP1, SLC2A1, ALAD, RPS6KB1, PVALB, PRKACA, HDAC2, JAK1, TNFSF10, RORB, PLD1, COL1A2, UGT1A1, NQO1, TGIF1, SLC2A5, PPP3CA, ITGA5, CD36, CDH11, SRPX,
HHIP, ATP6V1B2, HTR6, GAPDH, SLC2A4, G6PD, TNC, CHGA, SYN2, ESR1, ABCC3, ITGA6, SELP, MAP1B, ACLY, GPX1, CTSK, CACNA1D, SNAP25, MSTN, FADS2, SERPINA3, CYP2B6, RXRA, CEBPB,
HTR7, GABRB1, NGFR, DNAJB9, IL4, MMP7, OGFOD1, THBS1, MME, TAT, GSTM2, OPRL1, CPT1A, EIF4G2, KNG1, ATF3, ATF6, ACHE, MEF2A, INSR, RELN, NCAM1, GRIA3, NUCLEOLIN, IGF1R,
CDK4, PRKAR2B, MAPK10, LDHB, MMP3, DLG4, HSPA1A, NEDD4, GM2A, NPY1R, SREBF2, SERPINH1, RGS9, ADCY9, INHA, PIK3R3, CFTR, S100B, VDAC1, CAB39L, PSAT1, GRK6, CSF2RA, SULT1A1, HSPA4,
PPP1R15A, VCAN, ITGB3, GPX3, TLR4, TGFB2, PIK3CA, EGF, CDKN2B, FMR1, SLIT3, GDPD3, AXIN2, VLDLR, PHB1, CCNA2, SERTAD4, CHRM3, TPD52L1, EDN3, CEBPA, SERPINB1, ATP1A1, GHR, COL2A1,
HBEGF, CASP2, PPIF, NEFL, ENC1, IGFBP3, GCLM, GNAO1, TNIK, SMOC2, GNB2, SYT4, S100A4, BMP7, EIF5, ADRA1D, SIRT1, BNIP3, XIAP, TNFAIP3, NQO2, GSN, CREM, KLF4, SLC6A1,
CASP6, HDC, SLC1A3, IGFBP1, S100A8, CALB2, MAPT, ALDOA, DEPP1, DCLK1, SMAD3, ID2, APAF1, EFNB3, PPP3CB, RPS10, GSTM1, RARA, RHOA, MSMO1, L1CAM, CD14, PECAM1, GABRE, ARPC4,
LARGE1, MTR, RPS6KA3, HTR3A

Set: Cocaine-Related Disorders
Link: http://ctdbase.org/detail.go?type=disease&acc=MESH:D019970
